# RABL2A

Organism: Homo sapiens
Source: miEAA, NPInter mature

microRNAs (5):
hsa-miR-188-3p hsa-miR-4279 hsa-miR-532-3p hsa-miR-624-3p hsa-miR-650
